Organism: Rattus norvegicus
Source: Alliance of Genome Resources disease annotations
Evidence codes: IEA electronic annotation

Associated genes (1):
- Mesd (mesoderm development LRP chaperone): implicated via orthology, IEA based on MESD (Hsa)

Disease: osteogenesis imperfecta type 20
An osteogenesis imperfecta characterized by osteopenia, skeletal deformity, and both healed and new fractures on radiography that has material basis in homozygous or compound heterozygous mutation in MESD on chromosome 15q25.1.
Identifier: DOID:0111849
Synonyms: MESD-RELATED CONDITION; OI20; osteogenesis imperfecta type XX
Parent terms: is a autosomal recessive disease; is a osteogenesis imperfecta
